Organism: Homo sapiens
Source: DSigDB
Evidence: PubChem bioassay activity

Targets (3):
- CYP19A1 (cytochrome P450 family 19 subfamily A member 1): Potency 13.3332 uM
- TDP1 (tyrosyl-DNA phosphodiesterase 1): Potency 8.4144 uM; Potency 9.4411 uM
- PPARD (peroxisome proliferator activated receptor delta): Potency 29.847 uM

Compound: Cinacalcet hydrochloride
